Organism: Homo sapiens
Source: Human Protein Atlas

Genes (54):
ADAD2, ATP10B, BCO1, BEST1, BMP4, BTC, CHRNA3, CRYGN, DAAM1, EFR3B, ENPP2, ERMN, FAM221A, FHIT, GDF11, GOT2, INPP5K, ITGAV, KCNQ4, KCTD4, LMO1, LRAT, LRIT3, MFAP3L, MFRP,
MYRFL, MYRIP, NAA25, NOG, PCP4, PLEKHO2, PNPLA3, PRSS33, RDH10, RDH5, RGR, RPE65, RRH, SFRP5, SFT2D3, SLC16A14, SLC16A8, SLC22A8, SLC4A2, SLC6A20, SMC6, STRIP2, TECTB, TMEM192, TMEM268,
TMEM98, TSPAN10, TTLL4, UGT3A2

Gene class: Single cell expression cluster 99: Retinal pigment epithelial cells - Retinol metabolism
